HSFA7A (AT3G51910)
Arabidopsis thaliana, AGRIS AtRegNet

Confirmed direct targets, PMID 25533953 (1):
AT4G28370
